# PMC7266156-supp 073502.119 Supplemental TableS1 YTHDF2 DESeqResults FINAL.xlsx-Upregulated-All Up Regulated Genes Log2 Fold Change 1 AND Adjusted P-Value 0 05

Organism: Homo sapiens
Source: Enrichr library Rummagene signatures
Set type: gene sets mined from supplementary tables of open-access papers
Resource: https://rummagene.com/

Labelled up (1643):
AAMP, AAR2, ABCA2, ABCA3, ABCD4, ABCF3, ABCG1, ABHD14B, ABHD17A, ABLIM3, ABR, ABT1, ACAA1, ACAP3, ACO2, ACSF2, ACTN3, ACTR1B, ACTR5, ADAM11, ADAM15, ADAMTS7, ADCK2, ADCY9, ADCYAP1R1,
ADGRB2, ADGRL1, ADPRS, ADSS1, AEBP1, AGAP3, AGO2, AGPAT2, AGRN, AHDC1, AHNAK2, AIFM2, AJAP1, AK1, AKNA, AKR7A2, AKR7A3, AKR7L, AKT1, AKT2, ALDOA, ALG12, ALG2, ALKBH2, ALPL,
AMBRA1, AMER1, AMPD2, AMPD3, ANAPC2, ANGEL1, ANKRD24, ANKRD39, ANKRD52, ANKRD9, ANKS3, ANO7, ANO8, ANPEP, ANTXR2, AOC2, AP2A1, AP2A2, AP5B1, AP5Z1, APBA2, APBA3, APBB1, APLP1, APOE,
AQP3, ARAP1, ARAP3, ARC, ARF5, ARFGAP1, ARFGAP2, ARHGAP17, ARHGAP22, ARHGAP35, ARHGAP45, ARHGDIA, ARHGEF1, ARHGEF11, ARHGEF16, ARHGEF17, ARHGEF18, ARHGEF19, ARHGEF25, ARHGEF4, ARL4D, ARL8A, ARRDC1, ARVCF, ASAP3,
ASL, ASPHD2, ASPSCR1, ASS1, ASTN2, ATG101, ATG2A, ATG9A, ATN1, ATP13A2, ATP1A3, ATP2A3, ATP8B3, ATXN2L, AUP1, AVPI1, AXIN1, B4GALNT1, B4GALNT3, B4GALT2, B4GALT7, B4GAT1, B9D2, BAHD1, BAIAP2,
BAMBI, BAP1, BAX, BCAM, BCAN, BCAR1, BCKDK, BCL2L1, BCL9, BCL9L, BCR, BGN, BICRA, BIN1, BIN3, BLOC1S4, BMF, BMP1, BMP7, BOK, BRAT1, BRI3, BRMS1, BRSK2, BSG,
BTBD17, BTBD2, BTBD6, BTG1, BYSL, C2CD2, CA12, CA4, CACFD1, CACNA1B, CACNA1G, CACNA1H, CACNA2D2, CACNB1, CACNB3, CACNG7, CACNG8, CACTIN, CADM4, CALM3, CAMK2N1, CAMSAP1, CAND2, CAPN1, CAPN5,
CAPNS1, CARD10, CARD11, CARM1, CARS1, CBLC, CBX2, CCBE1, CCDC102A, CCDC167, CCDC22, CCDC24, CCDC3, CCDC40, CCDC51, CCDC71L, CCDC74A, CCDC74B, CCDC8, CCDC85B, CCDC97, CCM2, CCM2L, CCNJL, CCS,
CD151, CD1D, CD276, CD81, CD82, CDAN1, CDC34, CDC42BPB, CDC42EP1, CDC42EP2, CDH11, CDH4, CDH6, CDHR1, CDIP1, CDK10, CDK16, CDK18, CDK20, CDK2AP2, CDK4, CDK5R1, CDK9, CDPF1, CELSR2,
CELSR3, CEND1, CEP170B, CEP250, CERCAM, CERS4, CES2, CFAP46, CHAC1, CHCHD5, CHCHD6, CHERP, CHFR, CHMP1A, CHMP7, CHPF, CHST10, CHST14, CHST8, CHST9, CIAO3, CIB2, CIC, CITED2, CITED4,
CKB, CLASRP, CLCN7, CLDN19, CLDN6, CLEC11A, CLEC16A, CLIP2, CLK3, CLP1, CLPB, CLPP, CLPTM1L, CLTB, CMTM7, CMTR1, CNIH2, CNIH3, CNKSR1, CNN1, CNOT12, CNOT3, CNTFR, CNTN2, CNTROB,
COASY, COBL, COL18A1, COL4A2, COL6A2, COL6A3, COL8A2, COL9A2, COMMD5, COQ8B, CORO2B, COX6B2, CPNE2, CPSF1, CPSF4, CPXM1, CRABP2, CRACR2B, CRAT, CREB3, CREB3L1, CRIP2, CRMP1, CRTC1, CRYBA4,
CRYBG2, CSK, CSPG4, CST3, CSTPP1, CTIF, CTNNBIP1, CTU2, CTXN1, CUEDC1, CUL7, CUL9, CXXC5, CYBA, CYBC1, CYP11A1, CYP2U1, CYTH2, D2HGDH, DAB2IP, DAG1, DAGLB, DALRD3, DAPK3, DBN1,
DCAF15, DCHS1, DCTPP1, DCXR, DDAH2, DDX28, DDX41, DDX49, DDX54, DEAF1, DENND2A, DGAT1, DGCR2, DGKZ, DHCR7, DHRS4, DHRS4L1, DHRS4L2, DHX37, DHX58, DIPK1B, DIRAS1, DLEU7, DLG4, DLGAP4,
DMPK, DMWD, DNAJB2, DNAJC17, DNAJC9, DNM1, DNM2, DOCK6, DOK1, DOK4, DOLK, DOT1L, DPF1, DPH1, DPP3, DPYSL5, DTX1, DTX2, DUS3L, DUSP23, DUSP4, DVL1, DVL1P1, DYNC2I2, DYSF,
E2F1, E2F4, EBF4, ECEL1, ECSIT, EEF1A2, EEF2KMT, EEFSEC, EFEMP2, EFHD1, EFHD2, EFNB1, EFS, EGFR, EHD1, EHD2, EHD3, EHD4, EHMT1, EHMT2, ELAPOR1, ELF4, EMD, EMILIN3, EML3,
ENC1, ENDOD1, ENGASE, ENKD1, ENO3, ENPP5, ENTPD6, ENTREP3, EOLA1, EOLA2, EPB41L1, EPDR1, EPHA2, EPHA8, EPHB2, EPHB6, EPHX1, EPN1, EPS8L1, ERBB2, ERF, ERFE, ESPN, ESS2, ETNK2,
ETV4, EXOC3, EXOSC5, EXTL3, F10, F2R, FAAH, FADS3, FAHD2A, FAHD2B, FAM117A, FAM174C, FAM20C, FAM3A, FAM43B, FAM50A, FAM53B, FAM86B1, FAM86B2, FASN, FASTK, FASTKD4, FBLN2, FBXL12, FBXL15,
FBXL19, FBXO10, FBXO2, FBXO31, FBXW4, FBXW5, FCHSD1, FDXR, FEZ2, FGF18, FGFR4, FGFRL1, FHIP1B, FHIP2B, FHL3, FHOD3, FIBCD1, FIZ1, FKBP10, FKBP8, FLII, FLNA, FLNC, FLOT2, FLT4,
FN3K, FN3KRP, FNDC5, FOXA3, FOXK1, FOXM1, FOXO4, FOXRED1, FPGS, FRZB, FSCN1, FSD1, FURIN, FXR2, FXYD6, FXYD6P3, FYN, FZD2, FZR1, G6PD, GAA, GAL3ST3, GALK1, GALNT14, GALNT16,
GALNT2, GAMT, GAS2L1, GAS7, GASK1A, GCAT, GDF15, GDPD5, GEMIN4, GEMIN8, GFER, GFRA1, GGT1, GGT2P, GGT3P, GGT7, GGTLC1, GGTLC2, GGTLC3, GIPC1, GJC3, GLB1L2, GLIS2, GLMP, GLRX5,
GLT1D1, GMEB2, GMIP, GNA11, GNA12, GNAI2, GNB1L, GNB2, GNG7, GNPTG, GPANK1, GPC1, GPC2, GPHA2, GPR108, GPR153, GPR162, GPRC5C, GPRIN1, GPS1, GPSM3, GPT2, GPX1, GRB7, GRIK5,
GRK2, GRK6, GRM4, GRN, GRWD1, GSK3A, GSN, GSPT2, GSS, GTF3C1, GTF3C5, H1-0, H1-10, H1-4, H2AX, H6PD, HAGH, HASPIN, HCFC1R1, HCN4, HDAC4, HDAC5, HDHD5, HELQ, HEMK1,
HERPUD1, HEXD, HEYL, HGS, HID1, HIPK3, HIRIP3, HMG20B, HNRNPF, HOMER3, HPCAL1, HPN, HPS6, HS1BP3, HS6ST1, HSD11B2, HSD17B8, HSD3B7, HSF1, HSPA12B, HSPG2, HTR3A, HYAL1, HYAL2, IDH2,
IFI35, IFRD2, IFT140, IGDCC3, IGFBP2, IGFBPL1, IGLON5, IGSF21, IGSF9, IGSF9B, IL10RB, IL17D, IL17RC, IL4R, IL6ST, ILKAP, IMP3, IMPDH1, INAFM1, INF2, INHBE, INO80B, INO80E, INPP5A, INPP5J,
INTS1, INTS11, INTS15, INTS5, IP6K1, IPO4, IQCE, IQSEC1, IRF2BP1, IRF3, ISYNA1, ITGA3, ITGA5, ITPKC, ITPRIPL1, JAGN1, JMJD4, JMJD8, JPH3, JUP, KAT5, KATNB1, KAZN, KCNAB2, KCNE5,
KCNG1, KCNH2, KCNH6, KCNIP1, KCNK10, KCNK12, KCNK5, KCNN1, KCNQ2, KCTD14, KCTD5, KDM4B, KDM6B, KEAP1, KEL, KHK, KHNYN, KIAA0930, KIAA2013, KIF1A, KIF26A, KIF7, KIFC1, KIRREL1, KLF10,
KLF11, KLHDC8A, KLHDC8B, KLHDC9, KLHL21, KLHL22, KLHL25, KLHL26, KLK10, KLRG2, KMT2D, KNDC1, KRABD3, KRI1, KRT18, KRT7, KTI12, L1CAM, LAMA5, LATS2, LAYN, LBH, LCK, LCMT2, LDB1,
LDOC1, LENG8, LFNG, LGALS3BP, LGI4, LGMN, LHPP, LIF, LINGO1, LLGL1, LMCD1, LMF1, LMNB2, LONP1, LOXL1, LPAR2, LPCAT1, LPIN2, LRFN1, LRFN3, LRP1, LRP3, LRP5, LRRC14, LRRC41,
LRRC45, LRRC75A, LRRC75B, LRWD1, LSM10, LSR, LSS, LTB4R, LTBP4, LYNX1, LYNX1-SLURP2, LZTR1, LZTS1, LZTS2, MACROH2A2, MAEA, MAF1, MAN1B1, MAN2B1, MAN2C1, MAP1S, MAP2K2, MAP2K3, MAP2K7, MAP3K12,
MAP3K6, MAP4K2, MAPK12, MAPK8IP1, MAPK8IP3, MAPKAPK2, MAPKAPK3, MARCHF8, MARK4, MARS2, MASP1, MAST1, MAST2, MATCAP1, MATK, MAZ, MBD3, MBOAT7, MBP, MCAT, MCM3AP, MCRS1, MDFI, MEA1, MED15,
MED16, MED25, MEF2D, MEGF11, MEGF8, MEIS3, MEIS3P1, MEIS3P2, MEN1, METRN, METTL26, MFNG, MFSD12, MFSD2A, MFSD2B, MGAT1, MGAT4B, MGAT5B, MIB2, MID1IP1, MIF4GD, MIGA2, MINK1, MLF2, MLST8,
MMP14, MMP15, MMP17, MMP2, MNT, MOB2, MOB3A, MOGS, MON1A, MORC2, MOV10, MPND, MPP3, MRGBP, MRM3, MRPL12, MRPL23, MRPL4, MRPL41, MRPL43, MRPS12, MRPS2, MRPS26, MRPS34, MSRB1,
MTA1, MTCL2, MTSS2, MUC3A, MUC3B, MUC4, MUTYH, MVB12B, MVD, MXRA8, MYBL2, MYCN, MYDGF, MYH14, MYLIP, MYO18A, MYO9B, NAA11, NAA80, NACAD, NACC1, NAGK, NAGLU, NALF2, NAPRT,
NAT1, NAT14, NAT2, NAXD, NBEAL2, NCAN, NCBP2AS2, NCKAP5L, NCKIPSD, NCOR2, NCS1, NDRG2, NDST1, NDUFA13, NDUFAF3, NECAB2, NECTIN2, NEFH, NEK8, NELFA, NELFB, NES, NFASC, NFKB2, NGEF,
NGFR, NGRN, NHERF1, NHSL3, NIBAN2, NINJ1, NISCH, NKAIN1, NLGN2, NLGN3, NLRX1, NMRAL1, NOC2L, NOP9, NOS1AP, NOTCH1, NPHP4, NPLOC4, NPRL3, NPTX2, NPTXR, NR2F6, NRG3, NRGN, NRSN2,
NRXN2, NSMCE3, NSMF, NT5C, NT5M, NTMT1, NUDT8, NUMBL, NUP210, NYNRIN, OCEL1, OGDHL, OGFR, OLFM2, OPCML, OPN3, ORMDL3, OTUD5, OXLD1, P3H1, P3H3, P4HB, P4HTM, PABIR1, PABPC5,
PACS1, PACS2, PACSIN3, PADI3, PAK4, PALD1, PALM, PAMR1, PANX1, PANX2, PAQR8, PARD6A, PARS2, PASK, PBX2, PC, PCBP3, PCBP4, PCDH1, PCDH19, PCDHAC2, PCED1A, PCIF1, PCK2, PCNX3,
PCYT2, PDE2A, PDE4A, PDGFRB, PDLIM2, PDLIM4, PDYN, PDZD4, PELI3, PELO, PELP1, PEPD, PER1, PEX11B, PEX16, PEX6, PFKFB4, PFKL, PGAP3, PGAP6, PGGHG, PGLS, PGP, PHC2, PHF23,
PHKG2, PHLDB1, PHYHIP, PI4KA, PI4KB, PIANP, PIAS4, PICK1, PIEZO1, PIGQ, PIGT, PIM1, PIM3, PIP5K1C, PIP5KL1, PISD, PITPNM1, PJA1, PKD1, PKDCC, PKIG, PKN1, PLA2G2A, PLA2G6, PLAGL2,
PLAT, PLBD2, PLCD1, PLCG1, PLD2, PLEC, PLEKHG2, PLEKHG3, PLEKHG6, PLEKHH3, PLEKHM2, PLEKHO1, PLIN3, PLPPR2, PLPPR3, PLTP, PLXNA1, PLXNB2, PLXND1, PMVK, PNKP, PNMA1, PNPLA6, PODXL2, POFUT2,
POLD1, POLD2, POLG, POLR3H, POLRMT, POM121, POM121B, POM121C, POMGNT2, POP7, POR, PORCN, PPARD, PPARGC1A, PPDPF, PPIL6, PPL, PPM1J, PPP1CA, PPP1R13L, PPP1R14A, PPP1R18, PPP1R1A, PPP1R8, PPP1R9B,
PPP2R1A, PPP2R2C, PPP2R2D, PPP2R5D, PPP4C, PPRC1, PRDX5, PREX1, PRKCG, PRKCZ, PRKD2, PRODH, PROSER2, PRR12, PRR36, PRRC2A, PRRT1, PRRT2, PRRT3, PRSS8, PRX, PSKH1, PSMD3, PTAFR, PTCD1,
PTDSS2, PTGS1, PTK7, PTMS, PTOV1, PTP4A3, PTPN23, PTPN5, PTPRF, PTPRN, PTPRN2, PTPRU, PUF60, PURA, PUS1, PUSL1, PVR, PWP2, PXN, PYCARD, PYCR1, PYCR3, PYGB, PYGM, PYM1,
QSOX1, QSOX2, RAB11B, RAB11FIP3, RAB36, RAB37, RAB39B, RAB40C, RAB5C, RAB9A, RABGGTA, RABL6, RAC3, RALY, RANGAP1, RAPGEF1, RAPGEFL1, RARA, RARG, RASD2, RASSF1, RASSF4, RBFOX3, RBM38, RBM42,
RBPMS2, RCE1, RCOR2, REC8, REEP2, REEP4, REEP6, RELA, RENBP, RET, RETSAT, REXO1, RFNG, RFX5, RFXANK, RGMA, RGMB, RGP1, RGS10, RGS14, RGS16, RGS3, RHBDD2, RHBDF1, RHBDF2,
RHEBL1, RHOBTB2, RHOD, RHOG, RHOH, RHOU, RHPN1, RIC8A, RIMKLA, RIMS4, RING1, RIPK1, RITA1, RNF126, RNF157, RNF187, RNF26, RNF40, RNPEPL1, ROGDI, RPP25, RPP25L, RPS6KA4, RPTOR, RPUSD1,
RRAS, RRP1, RRP12, RSPO4, RTKN, RTL6, RTL8A, RTL8B, RTL8C, RTN2, RTN4R, RTN4RL2, RUFY1, RUNDC3A, RUSF1, RUVBL2, S100A14, S100A16, SAC3D1, SACK1D, SACK1G, SACK1H, SALL2, SAMD4B, SARDH,
SART1, SBF1, SBK1, SCAMP4, SCAND1, SCAP, SCARA3, SCARB1, SCN5A, SCRIB, SCRN2, SCUBE1, SCYL1, SDC3, SDCBP2, SDF2L1, SDF4, SDK1, SDK2, SEC13, SEC61A1, SELENON, SEMA3F, SEMA4A, SEMA4B,
SEMA4C, SEMA4G, SEMA6B, SENP3, SENP8, SEPTIN9, SERPINE1, SERPINF1, SERPINH1, SERTAD3, SESN2, SETD1A, SEZ6, SEZ6L2, SF1, SF3A2, SFRP2, SGSM2, SGSM3, SGTA, SH2D5, SH3BGRL3, SH3BP1, SH3BP5L, SH3GLB2,
SHARPIN, SHC1, SHF, SHISA4, SHISA6, SIAH2, SIGIRR, SIL1, SIPA1, SIRPA, SIRT3, SIT1, SKI, SKIC2, SLC10A3, SLC10A4, SLC12A4, SLC12A7, SLC12A9, SLC13A5, SLC15A3, SLC16A13, SLC19A1, SLC1A4, SLC1A5,
SLC22A23, SLC25A1, SLC25A10, SLC25A22, SLC25A23, SLC25A29, SLC25A39, SLC25A43, SLC25A44, SLC26A11, SLC27A1, SLC27A4, SLC29A3, SLC2A1, SLC30A3, SLC33A2, SLC35A2, SLC35A4, SLC35C1, SLC35E4, SLC35H1, SLC37A4, SLC38A10, SLC38A12, SLC39A3,
SLC3A2, SLC44A2, SLC4A11, SLC4A2, SLC52A1, SLC52A2, SLC61A1, SLC66A1, SLC66A2, SLC67A1, SLC67A2, SLC6A11, SLC6A9, SLC7A5, SLC7A8, SLC8A2, SLITRK5, SLX9, SMAD7, SMARCB1, SMARCD2, SMARCD3, SMIM10, SMIM10L2A, SMIM10L2B,
SMO, SMOX, SNAP47, SNAPC2, SNAPC4, SNCG, SNF8, SNN, SNRNP70, SNX21, SNX33, SNX8, SOBP, SOCS5, SOCS6, SORBS3, SOX13, SP2, SPACDR, SPATA2, SPATA20, SPATC1L, SPEG, SPG7, SPIB,
SPINDOC, SPINT1, SPPL2B, SPRY2, SPRY4, SPTBN2, SQSTM1, SRC, SRCAP, SREBF1, SRM, SRRM2, SRRM3, SSC4D, SSH3, ST14, ST3GAL4, ST6GALNAC4, ST6GALNAC6, STAC2, STARD10, STARD3, STAT5A, STC2, STEAP3,
STK10, STK11, STK11IP, STK16, STRA6, STRADA, STXBP2, SUFU, SUMF1, SUN2, SURF4, SUSD3, SUV39H1, SWI5, SYMPK, SYNGAP1, SYNGR2, SYNGR3, SYT11, SYT2, SYT3, TAB1, TACC3, TADA3, TAF10,
TAF6, TAF6L, TAFA5, TAFAZZIN, TAGLN2, TAP1, TARBP2, TARS2, TBC1D10B, TBC1D17, TBC1D9B, TBCD, TBKBP1, TBL2, TCEA2, TCF25, TCF3, TEAD2, TEAD4, TECPR2, TEF, TELO2, TENM4, TENT5B, TEPSIN,
TET3, TEX264, TFIP11, THAP11, THAP4, THAP7, THEM6, THEMIS2, THOC6, THPO, THRA, TIE1, TJP3, TK1, TLCD1, TLCD3A, TLCD3B, TLE2, TLE5, TM7SF2, TMC6, TMED9, TMEM11, TMEM115, TMEM121B,
TMEM130, TMEM150A, TMEM160, TMEM163, TMEM177, TMEM185B, TMEM200A, TMEM203, TMEM221, TMEM223, TMEM231, TMEM250, TMEM266, TMEM44, TMEM52, TMEM53, TMEM54, TMEM63A, TMEM63B, TMEM88, TMEM8B, TMEM92, TMEM94, TMUB2, TNFRSF10A,
TNFRSF10B, TNFRSF10C, TNFRSF10D, TNFRSF11A, TNFRSF12A, TNFRSF8, TNK1, TNN, TOLLIP, TOM1, TOP1MT, TOP3B, TOR1A, TP53I11, TP53RK, TPCN1, TPD52L2, TRABD, TRAF3, TRAF4, TRAF7, TRANK1, TRAP1, TRAPPC12, TRAPPC9,
TREX1, TRIB3, TRIM21, TRIM28, TRIM62, TRIM8, TRMT1, TRMT61A, TRPC4AP, TRRAP, TSC2, TSC22D1, TSEN34, TSPAN15, TSPAN17, TSPAN18, TSPAN9, TSPYL2, TSPYL4, TSR3, TSSC4, TST, TTLL1, TTLL12, TTLL3,
TTYH1, TTYH3, TUBB4A, TUBB4B, TUBG1, TUBG2, TUFM, TULP3, TWF1, TXNL4A, TXNRD3, TYK2, TYRO3, TYSND1, UAP1L1, UBALD1, UBAP1, UBE2J2, UBL4A, UBTF, UBXN6, UCK1, ULK1, ULK3, UNC119,
UNC5A, UNC5B, UNC93B1, UNKL, UPF1, UQCC4, UQCRFS1, UQCRFS1P1, URB2, UROS, USB1, USF2, USP5, UTF1, UVRAG, VAC14, VANGL1, VARS2, VASH1, VASP, VAV2, VGLL4, VPS11, VPS18, VRK3,
VRTN, VWA1, VWCE, WDR13, WDR18, WDR24, WDR45B, WDR6, WDR62, WDR81, WDR90, WDTC1, WFS1, WIPI2, WIZ, WLS, WNK2, WRAP53, WRAP73, XPC, XRCC3, YARS2, YBX2, YDJC, YJU2,
YKT6, YPEL1, ZBED3, ZBTB22, ZBTB39, ZBTB48, ZBTB7B, ZC3H3, ZC3H7B, ZER1, ZFP36L1, ZFP41, ZFTRAF1, ZFYVE1, ZKSCAN2, ZMYND19, ZNF205, ZNF219, ZNF280D, ZNF282, ZNF335, ZNF358, ZNF414, ZNF428, ZNF511,
ZNF512B, ZNF513, ZNF574, ZNF579, ZNF646, ZNF672, ZNF687, ZNF688, ZNF76, ZNF768, ZNF775, ZNF784, ZNF787, ZNRF3, ZSCAN10, ZSWIM4, ZSWIM8, ZXDC

Study: PMC7266156
